# early phagosome (GO:0032009)

Organism: Homo sapiens
Source: miEAA, GO Annotations indirect mature

microRNAs (245):
hsa-let-7b-5p, hsa-let-7e-5p, hsa-miR-1-3p, hsa-miR-101-3p, hsa-miR-106a-5p, hsa-miR-106b-5p, hsa-miR-10b-5p, hsa-miR-1207-5p, hsa-miR-1228-3p, hsa-miR-1234-3p, hsa-miR-124-3p, hsa-miR-1249-5p, hsa-miR-1250-3p, hsa-miR-1266-3p, hsa-miR-1276, hsa-miR-128-3p, hsa-miR-1296-5p, hsa-miR-130a-3p, hsa-miR-130b-3p, hsa-miR-1321, hsa-miR-1323, hsa-miR-1343-3p, hsa-miR-139-3p, hsa-miR-143-3p, hsa-miR-1468-5p,
hsa-miR-150-5p, hsa-miR-151a-5p, hsa-miR-151b, hsa-miR-16-5p, hsa-miR-17-5p, hsa-miR-185-5p, hsa-miR-186-3p, hsa-miR-18a-5p, hsa-miR-190a-3p, hsa-miR-192-3p, hsa-miR-192-5p, hsa-miR-1976, hsa-miR-19a-3p, hsa-miR-203a-3p, hsa-miR-205-3p, hsa-miR-20a-5p, hsa-miR-20b-5p, hsa-miR-21-5p, hsa-miR-215-5p, hsa-miR-218-5p, hsa-miR-2355-5p, hsa-miR-23a-5p, hsa-miR-23b-5p, hsa-miR-24-3p, hsa-miR-2467-3p,
hsa-miR-26b-5p, hsa-miR-2909, hsa-miR-302a-3p, hsa-miR-302b-3p, hsa-miR-302c-3p, hsa-miR-302d-3p, hsa-miR-302e, hsa-miR-3074-5p, hsa-miR-30a-5p, hsa-miR-3120-3p, hsa-miR-3125, hsa-miR-3130-3p, hsa-miR-3148, hsa-miR-3150b-3p, hsa-miR-3154, hsa-miR-3164, hsa-miR-3179, hsa-miR-3182, hsa-miR-3190-5p, hsa-miR-3199, hsa-miR-32-5p, hsa-miR-3202, hsa-miR-324-3p, hsa-miR-331-3p, hsa-miR-335-3p,
hsa-miR-335-5p, hsa-miR-33a-5p, hsa-miR-340-5p, hsa-miR-34a-5p, hsa-miR-3609, hsa-miR-3652, hsa-miR-365a-5p, hsa-miR-365b-5p, hsa-miR-3675-3p, hsa-miR-372-3p, hsa-miR-373-3p, hsa-miR-375-3p, hsa-miR-3915, hsa-miR-3916, hsa-miR-3926, hsa-miR-3928-3p, hsa-miR-3929, hsa-miR-423-3p, hsa-miR-4258, hsa-miR-4270, hsa-miR-4279, hsa-miR-4284, hsa-miR-4285, hsa-miR-4306, hsa-miR-4307,
hsa-miR-4328, hsa-miR-4430, hsa-miR-4434, hsa-miR-4436b-3p, hsa-miR-4441, hsa-miR-4476, hsa-miR-4478, hsa-miR-4510, hsa-miR-4512, hsa-miR-4514, hsa-miR-4516, hsa-miR-451a, hsa-miR-451b, hsa-miR-4525, hsa-miR-455-3p, hsa-miR-4632-5p, hsa-miR-4643, hsa-miR-4644, hsa-miR-4649-3p, hsa-miR-4655-5p, hsa-miR-4659a-3p, hsa-miR-4659b-3p, hsa-miR-4684-5p, hsa-miR-4692, hsa-miR-4707-3p,
hsa-miR-4707-5p, hsa-miR-4722-3p, hsa-miR-4731-5p, hsa-miR-4739, hsa-miR-4740-3p, hsa-miR-4742-5p, hsa-miR-4756-5p, hsa-miR-4763-3p, hsa-miR-4766-5p, hsa-miR-4770, hsa-miR-4779, hsa-miR-4784, hsa-miR-4786-3p, hsa-miR-4793-3p, hsa-miR-4798-5p, hsa-miR-483-5p, hsa-miR-485-5p, hsa-miR-486-3p, hsa-miR-498-5p, hsa-miR-5008-5p, hsa-miR-5010-5p, hsa-miR-5089-5p, hsa-miR-512-3p, hsa-miR-5190, hsa-miR-519d-3p,
hsa-miR-520a-3p, hsa-miR-520b-3p, hsa-miR-520c-3p, hsa-miR-520d-3p, hsa-miR-520e-3p, hsa-miR-520g-3p, hsa-miR-520h, hsa-miR-526b-3p, hsa-miR-526b-5p, hsa-miR-532-5p, hsa-miR-548ah-5p, hsa-miR-548o-3p, hsa-miR-548s, hsa-miR-5587-3p, hsa-miR-5589-5p, hsa-miR-564, hsa-miR-5696, hsa-miR-5703, hsa-miR-579-3p, hsa-miR-583, hsa-miR-586, hsa-miR-606, hsa-miR-6083, hsa-miR-6088, hsa-miR-6089,
hsa-miR-6127, hsa-miR-6129, hsa-miR-6130, hsa-miR-6133, hsa-miR-614, hsa-miR-615-3p, hsa-miR-619-5p, hsa-miR-642a-3p, hsa-miR-642b-3p, hsa-miR-6506-5p, hsa-miR-6516-5p, hsa-miR-664b-3p, hsa-miR-6721-5p, hsa-miR-6727-3p, hsa-miR-6731-5p, hsa-miR-6735-5p, hsa-miR-6742-3p, hsa-miR-6743-3p, hsa-miR-6747-3p, hsa-miR-6754-5p, hsa-miR-6760-5p, hsa-miR-6763-3p, hsa-miR-6770-5p, hsa-miR-6778-3p, hsa-miR-6781-5p,
hsa-miR-6783-3p, hsa-miR-6795-3p, hsa-miR-6795-5p, hsa-miR-6797-5p, hsa-miR-6808-5p, hsa-miR-6820-3p, hsa-miR-6825-5p, hsa-miR-6826-3p, hsa-miR-6841-3p, hsa-miR-6847-5p, hsa-miR-6849-3p, hsa-miR-6852-5p, hsa-miR-6859-5p, hsa-miR-6875-3p, hsa-miR-6876-5p, hsa-miR-6878-5p, hsa-miR-6879-5p, hsa-miR-6884-5p, hsa-miR-6887-3p, hsa-miR-6887-5p, hsa-miR-6893-5p, hsa-miR-6895-5p, hsa-miR-7106-5p, hsa-miR-7107-5p, hsa-miR-7109-5p,
hsa-miR-7151-3p, hsa-miR-7152-5p, hsa-miR-7160-3p, hsa-miR-758-3p, hsa-miR-765, hsa-miR-7843-5p, hsa-miR-7977, hsa-miR-8052, hsa-miR-8085, hsa-miR-8087, hsa-miR-877-3p, hsa-miR-922, hsa-miR-92a-3p, hsa-miR-92b-3p, hsa-miR-93-5p, hsa-miR-939-3p, hsa-miR-940, hsa-miR-95-5p, hsa-miR-96-5p, hsa-miR-99b-3p
